GO term: response to virus
Species: Macaca mulatta
Database: Gene Ontology annotations
Description: Any process that results in a change in state or activity of a cell or an organism (in terms of movement, secretion, enzyme production, gene expression, etc.) as a result of a stimulus from a virus.
Identifier: GO:0009615
Synonyms: response to viruses
Parent terms: is a response to other organism
Child terms with annotated genes: detection of virus (2); defense response to virus (188); cellular response to virus (37)
Aspect: biological process
Evidence codes: IBA biological aspect of ancestor; IEA electronic annotation; ISS sequence or structural similarity

Genes annotated directly (4):
- ZC3HAV1 (zinc finger CCCH-type containing, antiviral 1): involved in, IBA; IEA
- HYAL1 (hyaluronidase 1): involved in, IEA; ISS
- LILRB1 (leukocyte immunoglobulin like receptor B1): involved in, ISS
- HYAL2 (hyaluronidase 2): involved in, IEA; ISS

Genes annotated directly: involved in, IEA (57):
IFIT2, HSPB1, CDK6, NPC2, URI1, MX1, OAS3, ACTA2, TNF, TPT1, IFNK, NMI, SAP30BP, BATF3, DHX58, IL17RA, DUOX1, CHRM2, IRAK3, RSAD2, IFIT3, IFI44, IVNS1ABP, BCL3, DCLK1,
CREBZF, SMPD1, IFI44L, PSMA2, AUP1, IFNGR1, BST2, CCT5, MX2, APOB, OAS2, HYAL3, PIM2, NLRP3, ADAR, IFIT1, DDX3X, DDX60, IL12A, FOXP3, DUOX2, OAS1, ISG15, TBX21, EIF2AK2,
ISG20, CLU, GATA3, OASL, MST1R, AP1S1, TLR8

Further genes annotated to more specific terms (190):
MAP3K14, MLKL, NCK1, CHUK, SAMHD1, PQBP1, MAPK14, CCL5, BCL2L1, APOBEC3F, USP18, SYK, MYO1F, IFI27, NCBP1, PYCARD, MID2, IRF5, RIGI, CCL19, NLRP1, POU2F2, APOBEC3G, TRIM10, TRIM52,
UBL7, OTUD4, ZBP1, DHX16, IFNL1, IKBKE, TRIM7, SMAD3, CGAS, IRF1, RELA, LOC694631, TRIM8, USP20, G3BP1, AICDA, TOMM70, TRIM28, RNF135, DDIT4, OPRK1, MORC3, PLSCR1, STAT2, ARF1,
SERINC5, IFI16, MBL2, GBP7, LGALS8, TRIM6, TLR2, APOBEC3B, SENP7, DDX60L, IL21, ZC3H12A, IFNA2, RAB2B, SHFL, IL6, TRIM35, BPIFA1, UAP1, LOC710568, APOBEC3A, NLRP6, LOC717517, TRIM32, IFNE,
TBK1, LOC710487, LOC720763, SLFN11, TRIM56, MOV10, RRP1B, UBE2N, LOC697687, TRIM26, USP7, ZNFX1, ZCCHC3, GSDME, A0A1D5QAL8, POU2AF1, ATG16L1, CXCL10, F6ZD87, SFTPD, CD207, TLR3, IFNLR1, DUS2, IFNAR2,
TRIM59, IRF2, MYD88, TRIM5, ZDHHC1, PML, HDAC6, MAPK11, IFNL3, TGFB1, IFNB1, F2RL1, HSP90AA1, LOC709755, NDUFAF4, TRAF3IP3, USP44, PHB2, SMARCA5, ZMYND11, LOC106994757, FMR1, KCNH7, TRIM11, IFI6,
STAT1, TRIM22, TTC4, TRIM25, RNASE6, AKAP1, TRAF6, TRIM34, NMB, APOBEC3H, TRIM65, PHB1, CLPB, FADD, DHX35, LOC106995851, PDE12, TRIM15, PRF1, RIOK3, BCL2, KAT2A, TLR9, MARCHF2, FCN3,
TLR7, NMBR, IRF3, HERC5, NFKB1, ATG7, ATF2, TRIM14, IFIT5, DHX38, RTP4, BNIP3L, HIF1A, VWCE, TRIM13, NXPE3, TRIM41, AZU1, LOC696117, F6ZD94, LOC711329, RNASEL, NLRC5, DHX15, IFNA13,
SKP2, LOC710751, STING1, SERINC3, IFNA10, IFIH1, SETD2, TRIM21, MMP12, A0A1D5RHF9, MAVS, USP27X, TRIM27, IRF7, PBLD
